GO term: response to muscle stretch
Species: Gallus gallus
Database: Gene Ontology annotations
Description: Any process that results in a change in state or activity of a cell or an organism (in terms of movement, secretion, enzyme production, gene expression, etc.) as a result of a myofibril being extended beyond its slack length.
Identifier: GO:0035994
Parent terms: is a response to mechanical stimulus
Child terms with annotated genes: detection of muscle stretch (3)
Aspect: biological process
Evidence codes: IDA direct assay; IEA electronic annotation

Genes annotated directly (5):
- PXN (paxillin): involved in, IDA (occurs in latissimus dorsi muscle) PMID:10409118
- PTK2 (protein tyrosine kinase 2): involved in, IDA (occurs in latissimus dorsi muscle; occurs in muscle cell) PMID:10409118
- RYR2 (ryanodine receptor 2): involved in, IEA
- ANKRD1 (ankyrin repeat domain 1): involved in, IEA
- GSN (gelsolin): involved in, IEA

Further genes annotated to more specific terms (3):
CSRP3, TCAP, CAV3
